Western equine encephalitis virus E1 protein
Homo sapiens, Enrichr library Virus-Host PPI P-HIPSTer 2020

Set type: human proteins that interact, or are predicted to interact, with a virus or viral protein
Resource: http://phipster.org/

Genes (15):
- ATM (ATM serine/threonine kinase)
- BRCA1 (BRCA1 DNA repair associated)
- FN1 (fibronectin 1)
- GRB2 (growth factor receptor bound protein 2)
- LILRB1 (leukocyte immunoglobulin like receptor B1)
- SRC (SRC proto-oncogene, non-receptor tyrosine kinase)
- STAT1 (signal transducer and activator of transcription 1)
- STAT3 (signal transducer and activator of transcription 3)
- VCAM1 (vascular cell adhesion molecule 1)
- YWHAB (tyrosine 3-monooxygenase/tryptophan 5-monooxygenase activation protein beta)
- YWHAE (tyrosine 3-monooxygenase/tryptophan 5-monooxygenase activation protein epsilon)
- YWHAG (tyrosine 3-monooxygenase/tryptophan 5-monooxygenase activation protein gamma)
- YWHAH (tyrosine 3-monooxygenase/tryptophan 5-monooxygenase activation protein eta)
- YWHAQ (tyrosine 3-monooxygenase/tryptophan 5-monooxygenase activation protein theta)
- YWHAZ (tyrosine 3-monooxygenase/tryptophan 5-monooxygenase activation protein zeta)
